RIVAROXABAN
Homo sapiens, DGIdb

Targets (8):
- APOB (apolipoprotein B): PharmGKB
- CES1 (carboxylesterase 1): PharmGKB
- CYP2C19 (cytochrome P450 family 2 subfamily C member 19): PharmGKB
- CYP3A4 (cytochrome P450 family 3 subfamily A member 4): PharmGKB
- CYP3A5 (cytochrome P450 family 3 subfamily A member 5): PharmGKB
- F10 (coagulation factor X): inhibitor; ChEMBL, DTC, GuideToPharmacology, TTD, TdgClinicalTrial
- F5 (coagulation factor V): FDA, PharmGKB
- POR (cytochrome p450 oxidoreductase): PharmGKB
